# mitochondrial transcription

Organism: Drosophila melanogaster
Source: Gene Ontology annotations
Aspect: biological process
Evidence codes: IBA biological aspect of ancestor; IMP mutant phenotype

The synthesis of RNA from a mitochondrial DNA template, usually by a specific mitochondrial RNA polymerase.

Genes annotated directly (2):
- mtTFB2 (mitochondrial transcription factor B2): involved in, IMP PMID:18308726
- PolrMT (RNA polymerase mitochondrial): involved in, IBA

Shown not to apply (1):
- mtTFB1 (Mitochondrial Transcription Factor B1): involved in, IMP PMID:15749697

Further genes annotated to more specific terms (4):
- CG14450 (uncharacterized protein)
- mTerf5 (mitochondrial transcription termination factor 5)
- mTTF (mitochondrial transcription termination factor)
- TFAM (mitochondrial transcription factor A)

Identifier: GO:0006390
Synonyms: transcription from mitochondrial promoter
Parent terms: is a mitochondrial RNA metabolic process; is a DNA-templated transcription; part of mitochondrial gene expression
Child terms with annotated genes: transcription initiation at mitochondrial promoter (2); transcription elongation by mitochondrial RNA polymerase (1); termination of mitochondrial transcription (2)
